Regulator: APC (APC regulator of Wnt signaling pathway)
Species: Homo sapiens
Database: RegNetwork

Targets (41):
- AKT1 (AKT serine/threonine kinase 1)
- AMHR2 (anti-Mullerian hormone receptor type 2)
- APC (APC regulator of Wnt signaling pathway)
- ARHGEF4 (Rho guanine nucleotide exchange factor 4)
- AXIN1 (axin 1)
- AXIN2 (axin 2)
- BIRC5 (baculoviral IAP repeat containing 5)
- BUB1 (BUB1 mitotic checkpoint serine/threonine kinase)
- CSNK1E (casein kinase 1 epsilon)
- CTBP1 (C-terminal binding protein 1)
- CTNNB1 (catenin beta 1)
- DLG1 (discs large MAGUK scaffold protein 1)
- DLGAP1 (DLG associated protein 1)
- DNMT1 (DNA methyltransferase 1)
- DVL1 (dishevelled segment polarity protein 1)
- DVL2 (dishevelled segment polarity protein 2)
- DVL3 (dishevelled segment polarity protein 3)
- F8 (coagulation factor VIII)
- GSK3B (glycogen synthase kinase 3 beta)
- IQGAP1 (IQ motif containing GTPase activating protein 1)
- JUP (junction plakoglobin)
- KIFAP3 (kinesin associated protein 3)
- KLF4 (KLF transcription factor 4)
- MAPRE1 (microtubule associated protein RP/EB family member 1)
- MUC1 (mucin 1, cell surface associated)
- MYC (MYC proto-oncogene, bHLH transcription factor)
- NOS2 (nitric oxide synthase 2)
- ODC1 (ornithine decarboxylase 1)
- PPP2CA (protein phosphatase 2 catalytic subunit alpha)
- PPP2R5A (protein phosphatase 2 regulatory subunit B'alpha)
- PRKACA (protein kinase cAMP-activated catalytic subunit alpha)
- PTGS2 (prostaglandin-endoperoxide synthase 2)
- PTPN13 (protein tyrosine phosphatase non-receptor type 13)
- RP1 (RP1 axonemal microtubule associated)
- SGK1 (serum/glucocorticoid regulated kinase 1)
- SIAH1 (siah E3 ubiquitin protein ligase 1)
- TBL1X (transducin beta like 1 X-linked)
- TBL1XR1 (TBL1X/Y related 1)
- TBL1Y (transducin beta like 1 Y-linked)
- TFAP2A (transcription factor AP-2 alpha)
- TUBA4A (tubulin alpha 4a)
